# long-chain fatty acid import into peroxisome (GO:0015910)

Organism: Homo sapiens
Source: miEAA, GO Annotations indirect mature

microRNAs (39):
hsa-miR-1208 hsa-miR-1257 hsa-miR-130a-3p hsa-miR-130b-3p hsa-miR-15b-3p hsa-miR-21-5p hsa-miR-23a-3p hsa-miR-26b-5p hsa-miR-301a-3p hsa-miR-301b-3p hsa-miR-3074-5p hsa-miR-3117-3p hsa-miR-3169 hsa-miR-3666 hsa-miR-411-5p hsa-miR-4263 hsa-miR-4267 hsa-miR-4276 hsa-miR-4295 hsa-miR-454-3p hsa-miR-4671-3p hsa-miR-4699-3p hsa-miR-4722-3p hsa-miR-4724-5p hsa-miR-4759
hsa-miR-484 hsa-miR-5003-3p hsa-miR-5094 hsa-miR-5187-3p hsa-miR-5190 hsa-miR-5586-5p hsa-miR-576-5p hsa-miR-605-5p hsa-miR-615-3p hsa-miR-627-3p hsa-miR-6727-3p hsa-miR-6747-3p hsa-miR-8083 hsa-miR-96-5p
